SPDEF (SAM pointed domain containing ETS transcription factor)
Homo sapiens, ChEA3 tissue library, colon

Content: genes co-expressed with the factor in samples of this tissue

Co-expressed genes (300):
DHRS7B, MAIP1, TIMM10B, SPTSSA, BOLA2B, PLA2G10, DPP3, RP11-1021N1.1, SMIM22, MGST2, ATP5PO, TMEM126A, HGH1, ARV1, TPM3P1, CHMP2B, EFNA4, NUDT8, RWDD3, TFF3, NCBP2AS2, HSD17B10, RP5-862P8.3, GAPDHP2, RNF181,
TMEM238L, CIB1, CLVS1, IMP3, TLDC2, UQCR10, ACOX3, FAAH, POLE4, SPSB1, THAP7, TMED9, PRMT7, RPL36AL, TMX2-CTNND1, WDR20, LTC4S, BLNK, NDUFC1, LEMD3, AGK, ABI3, MED31, SIK3, RP11-599B13.6,
COX7A2, OCEL1, NDUFB2, PDCL, VRK3, MARK2, ZSWIM4, ATP6V1G1, NOXO1, DHRSX, SMUG1, MED30, PPIC, IGFALS, HEATR3, ACBD3, RPS15AP6, RABAC1, OCIAD2, KRTCAP2, GAPDHP40, DEDD, IGHMBP2, NOG, TMPRSS4,
HINT2, ING2, PTGER2, VPS37B, DHRS7, GGT6, METTL25, PRRT3, SFN, IL32, CLYBL, SIGIRR, KRT84, ANXA2P2, IL31RA, RP5-878I13.1, TMEM11, MTCO1P15, LRRC47, CREB3L4, ELMO3, CD58, HIC1, IKBKB, LRPAP1,
SNAP23P1, IGKV1-12, IL2RG, NDUFB4P1, DEGS2, C11orf24, AC096664.1, TZMP1, BCKDHA, WDR48, MPC1, C11orf52, RAB19, ATG5, LPCAT4, CRBN, GAPDHP63, TMA16, PABPN1, MRPL32, CKLF, MED29, COX8A, LPAR5, PCSK1N,
PMS2P7, RP11-16L9.1, C19orf25, TUBAL3, SLC25A38, TYROBP, C5orf15, PRR34, SLC26A6, C1QTNF12, RCE1, GPR108, GSTP1, COX16, SMPDL3A, MYL12B, CASP9, IFI27L2, IL9R, NDRG2, KRT18P34, DECR2, MESD, IER3IP1, TEFM,
C15orf61, FDX1, U2AF1, MRPS6, DCTPP1, PLSCR1, SPIN2B, MRPS18C, ZBTB49, WFDC2, RNF121, KRT8P34, LGMN, CSTF1, CCDC107, LSM2, SNAPC5, ABCC6P1, SHPK, ATP6V1F, XXBAC-BPG181M17.5, DYNLT2B, ANKRD39, LAD1, KIAA0513,
EIF1, LHPP, R3HCC1L, HSD17B1, SLC25A20, SENP8, SLC66A3, UBA3, RBM45, RPP25, MAP10, FMOD, MTCO2P12, SP2, IGKV1-33, CNGA1, KRT8P43, RAB7B, RRAS, FAM120AOS, SDR39U1, ATP5MG, VAMP8, MANBAL, SPATC1L,
SCGB2A1, PSMG2, TMEM53, KRT18P31, CTB-134H23.3, POLR2L, KLHL32, AP1M2, PRIMPOL, GOLGA2P10, PPIB, SLC38A12, GEMIN7, SLC35E4, AGTRAP, RBM42, POLD4, CCL7, PEX11G, SHLD3, XYLB, MFSD6L, ACTL10, CNFN, PIP4P2,
HMGN5, C8orf88, GDPD2, SLC25A5, TSPAN7, FRMD1, TBL2, MUC1, ZDHHC4, SELENOS, EPDR1, RP11-220D10.1, AAMP, SERPINB8, LNX1, WDFY1, TOR1A, RP11-567M21.3, POLR3GL, RABL3, FKBP1C, TM9SF1, TSPO, ST3GAL4, TMEM92,
NALF1, SCFD1, KRT8P50, SRPRA, IGSF8, FOXD2, SUMF1, SLC52A3, RNASEL, COX17, CH17-270A2.2, HRCT1, TMEM25, CLEC3B, CD320, GOT2, ELOB, BCL2L2-PABPN1, KRT8P46, AIF1, MDK, RXRG, TRBV9, BSCL2, ERICH1,
ZNF209P, PCMT1, COMMD5, IGKV6D-21, ZXDA, HMGN3, IL1R2, SDCBP2, RP11-25H11.1, NCK1, CCL8, ACAA2, LMBRD1, ATG4A, ECRG4, TMEM234, UNK, ESPNP, CWC15, ARFRP1, CDC123, COX6B2, COMMD3-BMI1, AC006509.7, BOLA2
